# negative regulation of placenta blood vessel development

Organism: Homo sapiens
Source: Gene Ontology annotations
Aspect: biological process
Evidence codes: IDA direct assay

Any process that stops, prevents or reduces the frequency, rate or extent of placenta blood vessel development.

Genes annotated directly (1):
- MIR16-1 (microRNA 16-1): involved in, IDA PMID:27748453

Identifier: GO:0110081
Parent terms: is a negative regulation of developmental process; is a regulation of placenta blood vessel development
Regulates: negatively regulates placenta blood vessel development
